GO term: macrophage differentiation
Species: Sus scrofa
Database: Gene Ontology annotations
Description: The process in which a relatively unspecialized monocyte acquires the specialized features of a macrophage.
Identifier: GO:0030225
Synonyms: macrophage cell differentiation
Parent terms: is a myeloid leukocyte differentiation; is a mononuclear cell differentiation
Child terms with annotated genes: microglia differentiation (5)
Aspect: biological process
Evidence codes: IBA biological aspect of ancestor; IEA electronic annotation; ISS sequence or structural similarity

Genes annotated directly (3):
- CSF3 (colony stimulating factor 3): involved in, IBA
- UCP2 (uncoupling protein 2): involved in, IEA; ISS
- VEGFA (vascular endothelial growth factor A): involved in, IEA; ISS

Genes annotated directly: involved in, IEA (7):
ARID3C CD4 CSF2 GATA3 IFNG IL33R NPM1

Further genes annotated to more specific terms (5):
VPS54 NRROS APP QKI NR3C1
